pancreas
Homo sapiens, TISSUES (Jensen lab), knowledge channel; confidence from 1 to 5

A large lobulated gland of vertebrates that secretes digestive enzymes and the hormones insulin and glucagon.

Identifier: BTO:0000988
Parent terms: is a digestive gland; is a viscus
Child terms with annotated genes: endocrine pancreas (24)
Aspect: BrendaTissueOBO

Genes annotated directly: confidence 4, UniProtKB-RC (817):
TOMM20, L1CAM, PTGER1, SHARPIN, PEX11G, PCIF1, CCNO, GCK, ADGRL4, DNASE1, GSN, TMEM184B, GSTA4, CCDC107, E2F1, TP53RK, RFESD, ADIRF, NTRK1, FGFBP2, CD5, TENT2, CYSLTR1, NKX6-1, HSP90AB1,
PSMA3, CTRC, CD38, C19orf33, CTDSPL, FST, CNIH1, TUBGCP2, CD2, SLC15A3, BAHD1, GPD1, GRTP1, PTGIR, HPGD, PSMC4, GZMB, HBM, NKX2-5, NFKBIB, TMTC1, CLPS, CEPT1, RUVBL1, ZNF414,
DPM2, RNASE1, ITPRIPL1, RPS25, LIPH, PNISR, HPN, ABCC5, RTTN, PCGF5, GSTK1, TMEM9B, MOSPD3, SPR, CDCA7, MFGE8, MPST, RAB25, ADRM1, MYBPC1, SIPA1, CETP, IRF1, SULT1A4, HCAR2,
C2CD2, TBC1D25, RAB24, RNF121, G6PC2, ERP27, F8WBD0_HUMAN, FLOT2, ZNF417, CNIH2, RMDN1, PLSCR4, ZNF655, RPL29, TMEM50A, RAF1, CXCL14, DGAT2, GDI2, LAMP1, PRKD2, PUS3, FKBP11, OGT, ACP6,
PTPRJ, IGF2BP2, MTHFS, LGR4, SDF4, APOL4, UNC13D, KLF13, CAPN2, MMP28, MXRA8, GJA4, PIK3CG, ELMOD2, BOP1, ELOB, ARSL, PROCR, MCF2L2, COPS4, LEFTY1, FOXL2, ADHFE1, IGF2BP3, TACSTD2,
SQSTM1, HIP1R, TINAGL1, DUS3L, CCL22, PRSS3, GALNS, CDH1, TJP2, RHBDD1, GRINA, SH3BGRL3, LYRM4, SCGN, CKAP4, GNA14, ING3, LCN2, ANKRD11, LMO7, SNRPG, INS, HMGA1, SKAP1, SNX16,
XYLT2, SMAD2, SLC39A5, MPP3, RIMKLA, LITAF, MCM3, COA5, FKBP8, NUDT16, ANP32B, ANPEP, CCL2, ALG14, RPIA, MSN, PBXIP1, CHCHD10, ALDH3A1, WBP1, GORAB, STOX1, PLEKHB2, GPX3, GP2,
TRIM47, TRIM21, PPP3CA, PHYKPL, FBXO27, CAPN1, CA5B, LAGE3, CD1D, HINT2, AIDA, ZNF575, SLC52A3, PYCARD, PGAP6, DFFB, PLEKHH3, DNAJB6, SPINK1, SLCO4A1, KLHL7, ASPHD1, ZFP36, CELA3B, CCL21,
GPLD1, ALAS2, TPGS2, CITED2, DOLK, LDAH, TRAT1, ZNF471, E7EVK2_HUMAN, UFM1, SHPK, SNX3, PLA2G6, FOLR3, REG1A, NFS1, DYRK1B, HACL2, REG3A, SFRP5, SPNS1, METTL3, FIGNL1, FAM241B, KRT10-AS1,
ABCC12, KCNQ1, PPY, DYNC2I1, NAA16, APOBEC2, EVA1A, ORMDL2, AFAP1L2, CPNE2, EPB41L1, ENTREP3, MARCHF6, RPN2, KCNN4, GNAS, PDIA2, TMPRSS4, ZPR1, NKX2-3, GBGT1, EDN1, IFIT5, PRSS22, SPPL3,
PRAP1, HOMER1, PYM1, NOP10, CTSS, MAT2B, CTSC, CASZ1, LRRC41, NAA38, FBXO7, B3GNT6, SMAD3, RHNO1, PRR12, VILL, ATL3, NR0B2, SH3BP1, GPBAR1, DNAJB12, RPL14, TFPI, CCL3L3, GPBP1L1,
RPLP0, TM9SF1, NPPB, LSR, PARP8, TCF21, MAZ, GPRC5C, MAPK12, CTRB1, TTC21A, LIG3, ACTB, CEACAM6, CTSZ, KRT5, PLEKHG3, NR2F6, ECI2, CTRL, SNAP47, MSX2, TM2D2, USB1, QPCT,
LGALS9C, FGL2, AP1AR, GPR180, MTG1, MEF2A, SEL1L, CRACR2B, AKR7A2, CCL19, PADI4, CELA2A, CD4, ISL1, RALGPS1, PPP1R14A, NKRF, DEAF1, FIS1, SOX13, NUDT2, HPSE, CAMK1D, AQP12A, SPATA20,
MORF4L2, SEC11C, PVRIG, AMY2A, HIF3A, CCL20, TIPE2, P2RY4, NEK6, F13A1, PTPRU, NPEPL1, CA13, SNAP29, FITM1, TMLHE, DPH2, CCL14, CCRL2, GCG, ITGB6, GJB5, APOBEC3F, JUNB, ABCC8,
TMEM255B, NPY1R, RAD23A, APOC3, CCL3L1, FILIP1L, TIMP3, GNA12, NDUFAF5, H2BC12, SLC4A4, APOL3, MYD88, CANT1, GZMH, BCL7C, TMBIM1, SGSH, TRIOBP, SMIM3, APP, ABCG2, PLCD3, MMP23B, RBP7,
EPHB4, CHGA, PLA2G2D, FGFR1, C5orf63, SPTLC2, SHISA4, CPA4, CD44, GPR55, ZC4H2, RELL1, PSMD3, SERINC3, ATIC, SLC25A37, LYNX1, SNF8, ARRB2, APLP2, MARK3, AURKAIP1, KRT6A, TMT1A, RAB34,
CSGALNACT2, CCR6, NBPF12, TMEM205, FRZB, TXNDC15, TSPAN9, DNAAF3, BLVRB, PLA2G1B, ABHD12, PTPRN, C4orf46, KCNK17, ZBTB7A, DCAKD, EPHA2, PM20D1, EEF1B2, KRT15, CD5L, TAF6, CYB561D2, TIMM50, ASMTL,
SCTR, CELA3A, STAMBPL1, SREK1, CEL, PLCH2, MARCHF4, MVB12A, PSMA4, MNDA, KCNK6, FOS, ANXA7, NOTCH2NLA, CDADC1, PAF1, CHSY3, PDLIM1, CYB5B, SPPL2A, RAMP2, CTDSP2, PADI2, BYSL, RAC1,
NOTUM, MT1H, TRIM41, NECTIN4, CRB3, HSPB1, DHRS1, CTRB2, GP9, ARHGAP4, CALR, TCIRG1, SH2D3C, PPM1K, PPP1CB, PTS, FAHD1, PGS1, TPRA1, SIAH1, SCGB1A1, KRT13, OLFML1, CD69, COX8A,
LRRC17, RNF185, CACFD1, TXN2, VWA1, RNASE4, PLEKHG2, TEK, NUPR1, BCL2L14, LUZP1, PLCE1, KLK1, SLC30A8, GZMK, ANGPTL4, MPHOSPH8, TBL1X, ANXA8L1, ZFYVE28, GNMT, AMY2B, MYL4, HBZ, ITGB4,
SNRNP35, MRPL49, NHERF1, MAPK7, PVR, RESP18, GOPC, DEFA3, B4GALT7, EVL, IL1RN, NUP62, CREB3, COL17A1, OSR1, PPID, DGCR6, TADA3, ARPC1A, ARAP1, SCG5, PERP, MAP1LC3B, VMO1, ITM2A,
CAPZA2, RBM14-RBM4, CDC42EP2, KLF11, HMBOX1, NLGN4Y, FYRD1, HMG20B, F2RL1, MRPL14, C11orf68, POLR2A, MICB, DEFA1, APOBEC3D, ZDHHC1, MRAS, HSD17B12, MICAL3, TOR3A, CXCR6, FAM3A, PLOD3, PTPN13, DMRTC1,
RBM4, GLP1R, DEF8, GPR137, FOLR2, STARD5, AIFM3, NSMCE1, SPIC, CD72, PTPN9, MAPK13, VAPA, GZMM, PDGFB, AKR1B10, REG3G, BCLAF1, TBC1D10C, PSMD11, SGCA, RFLNB, GNB2, LYPD1, BRWD1,
ATF6, PMM1, AP3S1, PFN1, GGT1, RNASET2, CPB1, MAP2, PTGES, DNAAF5, EIF2AK3, DEFA1B, VPS35L, POLR1B, SUN2, PNLIP, GFRA3, CTSW, LRRC8A, CCDC22, ZBTB5, NR5A1, FXYD5, MAD1L1, GAD2,
PTOV1, ARHGAP1, SNRPD1, APOL2, PCCB, AP3B1, DUOX2, RNF115, NIPA2, TRIP6, CACNA1D, CBFA2T3, CEBPA, PMM2, FBH1, GPR160, CMTM5, SLC35E3, KRT18, MAPKAPK5, LMF1, YIPF1, SLC25A45, DUSP22, TMEM63B,
61E3.4.4-001, SLC16A5, CPA2, KCNK16, TLE3, CPSF1, SERF2, BACE1, RNF186, ETV7, KCNMB1, ACSL3, FARS2, KRT14, RNF170, SUOX, LSM14A, MSRB3, ACADVL, PAK4, IFI27L2, MSLN, CA1, ITGA6, ARHGEF19,
RPS15, RNPEPL1, S100A14, AOAH, NAA20, ABAT, CTBP2, EDF1, GAD1, CD247, BLOC1S2, GNA11, HTATIP2, B5MC82_HUMAN, YPEL3, UBE2Z, TLCD5, KCNJ5, MAP7, PFKP, ACAA1, FA2H, REG1B, MFN2, E9PJC4_HUMAN,
LOC440335, TRADD, SKAP2, ABCD1, KLF16, EBI3, SLC35A2, KRT7, DDX42, MTCH1, YKT6, CCNDBP1, UQCRH, ALKBH1, FBXW4, IL13RA1, GSK3A, C8orf44, MRPL10, RPS6, CYB561A3, TMEM204, PPP1CA, DOK4, CD48,
DUS1L, TMCO6, STAT3, PNLIPRP1, NEK7, EVI2A, NDUFB1, RPS13, EHD2, SLC37A2, FEZ1, RPL13A, IL7, CYB5A, STOML2, SPCS2, ICA1, SEMA4B, BICD2, C2CD2L, WDR33, TTC5, TRPV1, HARBI1, MICOS13,
CAPNS1, USP48, ZNHIT2, CEP63, BCAP31, RAB1B, TPM2, ECSIT, TMED4, PDX1, RPL21, AIMP1, HCST, SLC1A2, PSME2, RRP36, SPAG16, SERPINI2, SLC50A1, ATP5PD, TSPAN17, PRELP, ATP6V0A1, GPX4, GIPR,
HAVCR2, ELMO1, FGFBP1, MRPL43, MYL7, NPIPB3, NPLOC4, IGFBP6, EZH2, TSPAN5, MNT, KIFC2, YAP1, KIF1A, HCAR3, MCTP2, SULT1A3, CCK, CDC42EP1, SEC31A, IAPP, LRTM1, ZFP36L2, STIM1, STX8,
ALDH1A3, SEC24D, H3BQ75_HUMAN, CPN1, MZT2A, RAB39B, PITX1, GJC3, ZPBP, H2BC18, PKLR, MPG, CA11, CDC23, ZNF787, THAP10, ARHGAP27, SAFB2, KCNK10, FBXO2, PLA2G4C, CFAP410, SPCS3, TCTN1, APOL1,
DEPDC1B, OSBPL7, SIGIRR, ITPRID2, PLEKHG5, GPR171, CAPN5, IL32, HPCAL1, TMED10, TFG, ARHGAP33, MTUS2, RPS17, KRT19, PTPRN2, TDP1
